Organism: Danio rerio
Source: Gene Ontology annotations
Aspect: cellular component
Evidence codes: IBA biological aspect of ancestor; IEA electronic annotation

Genes annotated directly (2):
- lin7b (lin-7 cell polarity scaffold B): part of, IEA
- lin7a (lin-7 cell polarity scaffold A): part of, IBA; IEA

GO term: MPP7-DLG1-LIN7 complex
A heterotrimeric protein complex formed by the association of MMP7, DLG1 and either LIN7A or LIN7C; regulates the stability and localization of DLG1 to cell junctions.
Identifier: GO:0097025
Parent terms: is a plasma membrane protein complex; part of adherens junction
